Organism: Homo sapiens
Source: Harmonizome dataset GO Biological Process Annotations 2025
Set type: biological process
Association: gene-biological process associations from curated gene annotations
Measurement: association by literature curation

Genes (43):
ACER1 ADAM9 AKR1C3 ANXA1 ASAH1 BCR CASP3 CDSN CERS3 CLIC4 CSTA DSPP EPHA2 EREG EVPL EXPH5 FLG GRHL2 IVL JAG1 KRT10 KRT16 LORICRIN MBD4 OPN3
PIP5K1A POU2F3 PPP3CA S100A7 SCEL SPRR1A SPRR1B SPRR2B SPRR2F SPRR2G SPRR3 ST14 TGM1 TGM3 TXNIP UGCG WNT16 WNT5A

Gene list: keratinocyte differentiation
The process in which a relatively unspecialized cell acquires specialized features of a keratinocyte. (Gene Ontology, GO_0030216)
Link: http://amigo.geneontology.org/amigo/term/GO:0030216
